Organism: Rattus norvegicus
Source: ChIP-Atlas target genes
Method: ChIP-seq peaks within 1 kb of the transcription start site, averaged over public experiments; at most 1,000 genes are listed

Genes ranked by mean peak score (1000):
LOC499584, Vezf1, Ybx1, Cst3, Uchl1, Cox6a1, Tubb3, Sfpq, Calm1, Pgrmc1, Basp1, App, Fabp7, Nsg1, Rb1, Itm2b, Gnao1, Rtn3, Rbfox3, Pfn1, Gpc4, Gap43, Ppp2r2a, Npepps, Cpe,
Sec63, Ywhag, Tpt1, Ywhae, Stmn2, Pgrmc2, Tkt, Rabac1, Ptn, Gnas, Cul1, Lrfn3, Calm3, Tmsb10, Dad1, Stmn3, Nsg2, Arl8a, Tspan13, Camk2b, Dhtkd1, Calm2, Reep5, Amdhd2, Cadm3,
Sncb, Dock3, Nrgn, Atp6v0e2, Igfbp2, Psmb4, Tspan3, Ywhaz, Cltc, Fth1, Uba52, Aldoart2, Syn1, Thra, Fam219a, Dnai1, Timp2, Mapt, Cmip, Slc16a2, Ckb, Uqcrq, Tmem47, Ttyh1, Npdc1,
Pabpc1, Rnf10, Megf9, Snrnp70, Bex3, Ttyh3, Ran, Atp1b1, Vdac1, Aplp2, Dyrk2, Msl1, Cd81, Gpm6a, Adap2, Pou6f1, Mt2, Rnf187, Gde1, Dynll1, Ptpra, Ppm1e, Foxg1, Styxl1, Mdh2,
Coxfa4, Khdrbs1, Ylpm1, Ybx3, Ctxn1, Ly6h, Amh, Grin1, Mpped1, Rps27, Grik5, Chic2, Snap25, Ywhaq, Gpm6b, Fads2, Ywhah, Syt11, Dpysl5, Itm2c, Sst, Fkbp1a, Laptm4a, Plppr3, Actg1,
Rnaseh2a, Prdx2, Atp5mc3, Sod1, Stxbp1, Rnf225, LOC297756, Clip3, Ndn, Map3k10, Ncam1, Depdc5, Sqle, Agpat1, Wfs1, Adnp, Atp6v0d1, Usp22, Mtpn, Cox8a, Snap91, Nell2, Rpl23, Mt1a, Rufy3,
Mapre2, Cacng4, Cox7c, Tusc3, Rpsa, Ndufc2, Mt3, Ppp1r14b, Gstm5l, Ntrk2, Rsbn1, Cox5a, Vim, Agap2, Arih1, Dctn2, Rpl13, Cdh13, Slc7a5, Rtn4, Rpl27, Mif, Ndfip1, Rasl2-9, Samd14,
Sema4g, Gabarapl1, Bmerb1, Bri3, Nme2, Adgrb2, Crmp1, Rps23, Chga, Dlg4, Tspan7, Scg3, Rps14, Rplp1, Eef1a1, Nptn, Oaz2, Pdia6l1, Ssr2, Thoc6, Hcfc1r1, Arl6ip5, Pgam1, Cdc50a, Rtn1,
Rplp0, Atp6v0c, Rab1a, Atp1a1, Acot7, Palm, Ppm1a, Atxn10, Actr3, Sez6, Ndufb6, Gng3, Bscl2, Arf4, Atp5if1, Serp2, Nudt3, Dhcr24, Map1lc3a, Id2, Agap3, Atp1a3, Fam221b, Coa3, Cntd1,
Atp6v1f, Gsta1, Chst1, Ptp4a2, Rheb, Kcnc4, Fam163b, Rsrp1, Chmp5, Bag1, Syn2, Mllt11, Chmp4bl1, Cdc42se1, Hspe1, Glrx5, Syt1, Rps3, Sh3bgrl3, Timm8b, Sox12, Cspg5, Oaz1, Tmem259, Igfbp5,
B3gat1, Nicol1, Marcksl1, Drap1, Bles03, Camk2a, Rpl37a, Akr1a1, Tubb2b, Fam181b, Uba1, Ptdss1, Mterf3, Klc1, Ark2c, Ptms, Psmb6l1, Kif5c, Hint1, Pdia3, Catsper2, Brk1, Hspa5, Cnrip1, Abtb1,
Sars1, Bacc1, Rab24, Prelid1, Mmd2, Dpysl3, Atp2a2, Ube2ql1, Gspt1, Gnai2, Gpx4, Camk2n1, Ptprz1, Agpat5, Rgl1, Arpc5, Atp6ap2, Pou3f2, Celf4, Coro1c, Sf3b5, Eid1, Ppp3r1, Tmed10, Elob,
Eif1b, Rab6a, Olig1, H1f0, Psmb5, Id4, Ppm1h, Tmem35a, Txn1, Map1b, Slc3a2, Pea15, Ndufs6, Mrfap1, Dcaf7, Rhoa, Fscn1, Pabpc6, Git1, Cdipt, Cd63, Ppp2r5e, Hpca, Arfgef1, Fdft1,
Ppp3cb, Tubb5, Hspa8, Sult4a1, Brsk1, Snx3, Ntm, Map4, Olfm1, Mapk1, Slc44a4, Rnasek, Rhob, Csnk1a1, Bex2, Dbn1, Cox7a2, Cops5, Selenot, Slc1a2, Trim9, Rcn2, Gabbr2, Rabepk, Eif1,
Ndufb10, Nptxr, Acbd6, Rps12, Slc35f1, Fbxl17, Nedd8, Gmpr2, Ephb1, Gnai1, Prr7, Rps13, Hcn2, Cdk16, Rps20, Lto1, Atp6v1b2, Gstm7, Ankh, Mrpl49, Fau, Stk25, Igsf21, Elavl3, Ctnnb1,
Calr, Atp1b2, Slc22a17, Arxes1, Ncln, Dnajb11, Rnf113a1, Ndufa1, Arl8b, Arln, Ccni, Rps24, Trim35, Clta, Crlf1, Sh3bgrl, Gnaq, Vamp2, H3f3b, Serf2, Plpp3, Actr1a, Kctd13, Eef2, Cdk5r1,
Abhd17c, Naca, Hm13, Rpl26, Pld3, Syngr1, Csdc2, Bcl2l1, Romo1, Nfs1, Cyb5a, C17h6orf62, Stx1b, Stmn4, Lsm11, Eif4h, C1h11orf58, Mras, Gdap1l1, Ube2k, Prkce, Cdk5r2, Surf4, Stkld1, Sod2,
Emc4, Cotl1, Tlcd3b, Tmx2, Rpl8, Med19, Txnl1, Serbp1, Txndc5, Gtf2i, Cd68, Zfr, Rtn4rl2, Plppr5, Slc17a7, Ppme1, C2cd3, Actn4, Aacs, Tssk6, Ssu72, Ndufa13, Etnk1, Ppp3ca, Gp1bb,
Fam89b, Cadm4, Atp5f1e, Sptbn2, Ndufa10l1, Got2, Rtl8a, Ptpn5, Cox5b, Ptp4a1, Cadm1, Atp6v1g2, Gpi, Adcy1, Aatk, Ppp1r14bl, Dapk3, Bcas2, Scamp1, Pitpna, Tpm3, Mturn, Rab7a, Trim44, Rpl31,
Lasp1, Grcc10, LOC498836, Pdpn, Rpl23a, Hs6st1, Spock2, Ppia, Midn, Hnrnpd, Arpc2, Shld2, Plppr4, Glud1, Adora1, Ccn3, Fxyd6, Cd24, Dnaja2, Chchd2, Sparcl1, Ppp2r5b, Atxn2l, Vcp, Rab2a,
Prrc2b, Zfp706, Tub, Atp5me, Taldo1, Sptan1, Pa2g4, Srp14, L3hypdh, Jkamp, Nudc, Hacd3, Ppp1ca, Apbb1, Rad23b, Pip4k2b, Cnn3, Kdelr1, Srgap3, Rpl11, Tmem229b, Arglu1, Shtn1, Lancl1, Emc7,
Cygb, Cox6b1, Bin1, Pabpn1, Gabarap, Vars1, Septin5, Map1lc3b, Lrrc59, Ppp2r2c, Syt4, Tuba1a, Pcmt1, Gabpa, Dynll2, Atp5pf, Prcc, Dag1, Derl1, Clptm1, Clptm1l, Psmb6, Rundc3a, Os9, Lrpap1,
Tpi1l1, Rps2, Rab10, Ppdpf, Ip6k1, Mast1, Map2k1, Txnl4a, Naa12, Sez6l, Herpud2, Ergic3, Rwdd1, Slc49a4, Eif3f, Celf3, Sobp, Ppp2ca, 9030612E09Rikl, Gas6, Asic1, H2ac25, H2bc27, Abhd12, Rnf126,
Emc3, Pygb, Cplx1, Adap1, Ptprf, Pfdn5, Srebf2, Ntng2, Napa, Arpp21, Rpl35al1, Phgdh, Drc9, Dnajc5, Csrnp2, Lrrc4b, Fam8a1, Negr1, Map7d1, Clec2l, Txndc12, Nr2f1, Spop, Rpl39, Camk2n2,
Polr2g, Prdx6, Ftl1, Pianp, Pgap4, Hsp90ab1, Ckmt1, Atp6v1g1, Gna11, Anapc11, Alyref, Ppp2r1a, Ndufb4, Cad, Ubb, Tbkbp1, Mrap2, Cnbp, Psmb3, Atp6v0b, Hk1, Gria1, Egln2, Astn1, Ubl5,
Pgk1, Mea1, Klhdc3, Adgrb1, Sbk1, Kcnmb4, Slc25a4, Cct5, Atpsckmt, Uqcc2, Cltb, Sap18, Lcmt1, Wsb2, Fads1, Sparc, Polr2m, Nus1, Mlf2, Sdc3, Med9, Dgcr2, Wdpcp, Tsc22d1, Ppp1cb,
Mdh1, Ttc9b, H2aj, Rpl10a, Rnf208, Rpl32, Ap2m1, Morn5, Shisa4, Kcnn2, Ahcyl1, Spag7, Bsg, Dnm1l, Atcay, Capn2, Ppm1g, Vps26b, Qki, Ncapd3, Ina, Hsbp1, Capzb, Khdrbs3, Tecr,
Slc25a3, Rnf217, Ncan, Atp2c1, Marchf9, Gnaz, Insig1, Camk2d, Phpt1, Dnm1, Atxn7l3b, Rell2, Igfbp3, Hdac3, Zmynd11, Hist3h2ba, Gsk3b, Camkv, Snx27, Metap2, Rps16, Phlda1, Misp, Kcnd3, Cdc34,
Anapc5, Tmem59, Tceanc2, Med10, Galnt16, Wbp2, Slc8a2, Serinc4, Rps29, Hypk, Prrc2a, Mapk8ip3, Sv2a, Sae1, Ddx17, Creld1, Ldb2, Psip1, Ctsd, Opcml, Nrdc, Anp32a, Srsf2, Mfsd11, Abhd16a,
Wac, Ap2s1, Caprin1, Phf13, Kcnk2, Ilf2, H2az1, Ciao2b, Cyc1, Ccnd1, Kif3c, Cep63, Ost4, Cdkn1b, Atf5, Jund, Rnf130, Tmem183a, Supt6h, Slc1a4, Sdf2, Pcsk2, Cyb5b, Sqstm1, 2510039O18Rikl,
Ehmt2, Tomm7, Pgm2l1, Mrpl41, Mageh1, Ednrb, Cct6a, Bag6, Rps15a, Marcks, Lingo1, Vps25, Slco3a1, LOC257642, Arhgef25, Ube2r2, Vdac2, Tspyl4, Cnih3, Azin1, Ppp1r1b, Ube2s, Rxrb, Jph3, Cmpk1,
Mapk9, Septin3, Psmd6, Jph4, Deaf1, Cacnb1, Rab11a, Mpc2, Dcaf6, Sort1, Trappc3, Ptpro, Uqcrc1, Brinp1, Mgat4b, Hdac5, Usp5, Ppp5c, Gna12, Cdca3, Kifbp, Farp1, Crip2, Scand1, Rnf11,
Rexo2, Cnbd2, Mlec, Ube2d2, Smap2, Crim1, Abi2, Kif5a, Vapa, Rala, Pmm1, Papola, Pafah1b2, Nr2f6, Tars1, Rpl37, Mettl9, Kcne5, Maz, Ube2n, Reep1, Baiap2, B4galt2, Vsnl1, Nmnat2,
Ddah1, Apba1, Men1, Insyn1, Scamp3, Mmp15, Mark4, Carm1, Bub3, Whrn, Aldh7a1, Ndufs2, Appbp2, Tmem147, Psmc3, Crk, Ccny, Wdr82, Psmd3, Nrxn2, Ddx5, Cep95, Tcta, Sin3b, Ppib,
Hnrnpa1, Gabarapl2, Fam241b, Pink1, Hspa4, Hmgb2l1, Dvl1, Cnih1, Cend1, Top1, Prkag2, Eif4g2, Pcna, Lamp1, Caskin1, Wsb1, Tmod2, Senp2, Fabp3, Dact3, Zwint, Rfx7, Ptges3, Ndfip2, Hsd17b12,
Fbxl19, Ube2d2b, Pnrc1, Tubb4a, Rnd1, Tbca, Mdk, Rpl28l1, Epha5, Eif1ad, Ccdc184, Banf1, Rpl24, Inhbb, Csnk2b, Clasp2, Mtss1, Hnrnpu, Clstn3, Phlpp1, Glrx2, Asic2, Scn3b, Rraga, Lamtor2,
Ccn1, Tle5, Vasp, Tafa5, Slc25a23, Phkb, Napb, Itfg1, Atf4, Pdzd4, Mtch2, Topors, Bmyc, Becn1, Ubr3, Ube2d3, Slc25a1, Rpl27a, Pfn2, Dapk1, Mest, Hspbp1, Gpd1l, Pms2, Nsd3,
Mkrn1, Fbxo21, Atp6v1c1, Anp32e, Aimp2, Vti1b, Ppp1r14c, Camk2g, Slc1a3, Rbm42, Nckap1, Gabrb3, Gria2, Arpp19, Tubb4b, Tmeff2, Phb2, Emg1, Akt1, Prmt8, Wdr83os, Ogfod1, Nudt21, Wnt7b, Tmem132a,
Tagln3, Rpl15, Rab15, Pak6, Nkiras1, Apmap, Scaf4, Rpn1, Vipas39, Ahsa1, Tmed4, Rps26, Polr1d, Smim48, Arpc1a, Zranb2, Trappc6b, Nsfl1c, Mrpl20, Galnt17, Tmem127, Tbcb, Polr2i, Mrps33, Ehd1,
Ctif, Ciao1, Atn1, Aip, Rtcb, Synj1, Supt4h1, Polr3h, Galnt9, Fam120a, Ufc1, Syp, Gpr27, Rpl28, Arl10, Hsp90b1, Ssbp4, Rplp2, Rpl12, Psat1, Lrsam1, Akirin1, Tiprl, Rtraf, Hmgn2

Factor: Ino80 (INO80 complex ATPase subunit)
